# regulation of pericentric heterochromatin formation

Organism: Schizosaccharomyces pombe
Source: Gene Ontology annotations
Aspect: biological process
Evidence codes: IMP mutant phenotype

Any process that modulates the frequency, rate or extent of heterochromatin formation at the centromere. Chromatin silencing at the centromere is the repression of transcription of centromeric DNA by altering the structure of chromatin.

Genes annotated directly (2):
- ssu72 (RNA polymerase II CTD phosphatase Ssu72): involved in, IMP PMID:31269446
- swd22 (Set1C-histone-H3K4 methyltransferase complex subunit Swd2): involved in, IMP PMID:31269446

Further genes annotated to more specific terms (1):
- ckb1 (CK2 family regulatory subunit Ckb1)

Identifier: GO:0090052
Synonyms: regulation of chromatin silencing at centromere; regulation of pericentric heterochromatin assembly
Parent terms: is a regulation of heterochromatin formation
Regulates: regulates pericentric heterochromatin formation
Child terms with annotated genes: positive regulation of pericentric heterochromatin formation (1)
